# recycling endosome membrane

Organism: Homo sapiens
Source: Harmonizome dataset COMPARTMENTS Curated Protein Localization Evidence Scores
Set type: cellular component
Association: protein-cellular component associations by integrating evidence from manual literature curation
Measurement: association by literature curation

The lipid bilayer surrounding a recycling endosome. (Gene Ontology, GO_0055038)

Genes (29):
- RAB8B (RAB8B, member RAS oncogene family)
- ATP11B (ATPase phospholipid transporting 11B (putative))
- NDRG1 (N-myc downstream regulated 1)
- ARF6 (ARF GTPase 6)
- RAB11FIP3 (RAB11 family interacting protein 3)
- RAB11FIP2 (RAB11 family interacting protein 2)
- RAB11FIP4 (RAB11 family interacting protein 4)
- CLIP3 (CAP-Gly domain containing linker protein 3)
- SLC9A6 (solute carrier family 9 member A6)
- SLC9A7 (solute carrier family 9 member A7)
- PACSIN2 (protein kinase C and casein kinase substrate in neurons 2)
- SCAMP5 (secretory carrier membrane protein 5)
- SCAMP2 (secretory carrier membrane protein 2)
- EHD1 (EH domain containing 1)
- EHD2 (EH domain containing 2)
- RAB8A (RAB8A, member RAS oncogene family)
- ZFYVE27 (zinc finger FYVE-type containing 27)
- RAP2B (RAP2B, member of RAS oncogene family)
- RAP2A (RAP2A, member of RAS oncogene family)
- MICALL1 (MICAL like 1)
- EHD4 (EH domain containing 4)
- EHD3 (EH domain containing 3)
- SCAMP1 (secretory carrier membrane protein 1)
- RAB12 (RAB12, member RAS oncogene family)
- RAB17 (RAB17, member RAS oncogene family)
- RAP2C (RAP2C, member of RAS oncogene family)
- LAMP5 (lysosome associated membrane protein 5)
- ZDHHC2 (zDHHC palmitoyltransferase 2)
- RAB11B (RAB11B, member RAS oncogene family)
